Organism: Homo sapiens
Source: miEAA, GO Annotations indirect mature

microRNAs (78):
hsa-miR-106a-5p hsa-miR-106b-5p hsa-miR-1229-3p hsa-miR-124-3p hsa-miR-136-3p hsa-miR-150-5p hsa-miR-17-5p hsa-miR-186-3p hsa-miR-193b-5p hsa-miR-20a-5p hsa-miR-20b-5p hsa-miR-216b-3p hsa-miR-302a-3p hsa-miR-302b-3p hsa-miR-302c-3p hsa-miR-302d-3p hsa-miR-302e hsa-miR-3170 hsa-miR-3173-3p hsa-miR-328-5p hsa-miR-342-3p hsa-miR-3665 hsa-miR-372-3p hsa-miR-373-3p hsa-miR-3919
hsa-miR-3928-5p hsa-miR-4271 hsa-miR-4428 hsa-miR-4436b-3p hsa-miR-4438 hsa-miR-4533 hsa-miR-4632-5p hsa-miR-4725-3p hsa-miR-4731-5p hsa-miR-4747-5p hsa-miR-512-3p hsa-miR-5196-5p hsa-miR-519d-3p hsa-miR-520a-3p hsa-miR-520b-3p hsa-miR-520c-3p hsa-miR-520d-3p hsa-miR-520e-3p hsa-miR-520g-3p hsa-miR-520h hsa-miR-526b-3p hsa-miR-548ag hsa-miR-548ai hsa-miR-548ba hsa-miR-5589-5p
hsa-miR-570-5p hsa-miR-6081 hsa-miR-6132 hsa-miR-625-5p hsa-miR-6735-5p hsa-miR-6760-3p hsa-miR-6770-5p hsa-miR-6778-3p hsa-miR-6780b-5p hsa-miR-6785-3p hsa-miR-6795-5p hsa-miR-6796-3p hsa-miR-6803-3p hsa-miR-6806-3p hsa-miR-6836-5p hsa-miR-6855-5p hsa-miR-6879-5p hsa-miR-6880-3p hsa-miR-6885-5p hsa-miR-6887-5p hsa-miR-6891-5p hsa-miR-7109-5p hsa-miR-7151-3p hsa-miR-7155-5p hsa-miR-766-5p
hsa-miR-7843-5p hsa-miR-92a-2-5p hsa-miR-93-5p

microRNA set: rRNA primary transcript binding (GO:0042134)
